protein ubiquitination involved in ubiquitin-dependent protein catabolic process (GO:0042787)
Caenorhabditis elegans, WormEnrichr library GO Biological Process 2018

Set type: genes annotated to a Gene Ontology biological process

Genes (23):
- apc-11 (Anaphase-promoting complex subunit 11)
- ari-1.1 (E3 ubiquitin-protein ligase ari-1.1)
- ari-1.2 (RBR-type E3 ubiquitin transferase)
- ari-1.3 (RBR-type E3 ubiquitin transferase)
- ari-1.4 (Ariadne domain-containing protein;RBR-type E3 ubiquitin transferase)
- ari-2 (putative E3 ubiquitin-protein ligase ariadne-2)
- C17H11.6 (RBR-type E3 ubiquitin transferase)
- etc-1 (E3 ubiquitin-protein ligase etc-1)
- F56D2.2 (RBR-type E3 ubiquitin transferase)
- F56D2.5 (RBR-type E3 ubiquitin transferase)
- fsn-1 (F-box/SPRY domain-containing protein 1)
- kel-8 (BACK domain-containing protein;BTB domain-containing protein;Kelch-like protein 8)
- let-70 (Ubiquitin-conjugating enzyme E2 2)
- lin-41 (Protein lin-41)
- oxi-1 (Ubiquitin-protein ligase E3B)
- pdr-1 (E3 ubiquitin-protein ligase parkin;RBR-type E3 ubiquitin transferase;Ubiquitin-like domain-containing protein)
- rbx-1 (RING-box protein 1)
- rbx-2 (RING-box protein 2)
- rle-1 (Regulation of longevity by E3 ubiquitin-protein ligase)
- rnf-5 (E3 ubiquitin ligase rnf-5;RING finger protein 5;RING-type E3 ubiquitin transferase)
- tag-314 (RING-type domain-containing protein)
- ubc-18 (Ubiquitin-conjugating enzyme E2 ubc-18)
- Y49F6B.9 (RBR-type E3 ubiquitin transferase)
